positive regulation of cobalamin catabolic process
Sus scrofa, Gene Ontology annotations

Any process that activates or increases the frequency, rate or extent of a cobalamin (vitamin B12) catabolic process.

Identifier: GO:0106121
Parent terms: is a positive regulation of metabolic process; is a regulation of cobalamin catabolic process
Regulates: positively regulates cobalamin metabolic process
Aspect: biological process
Evidence codes: IEA electronic annotation

Genes annotated directly (1):
- CLYBL (citramalyl-CoA lyase): involved in, IEA
